# familial hypercholesterolemia

Organism: Homo sapiens
Source: Rat Genome Database disease ontology annotations
Evidence codes: IAGP association of genotype and phenotype; IEP expression pattern; ISO sequence orthology; ISS sequence or structural similarity

A familial hyperlipidemia characterized by very high levels of low-density lipoprotein (LDL) and early cardiovascular disease.

Genes annotated directly (22):
- ABCA1 (ATP binding cassette subfamily A member 1): IAGP from ClinVar PMID:19743957; IAGP from ClinVar PMID:25741868
- ABCA5 (ATP binding cassette subfamily A member 5): IAGP from ClinVar PMID:25741868
- APOA2 (apolipoprotein A2): IAGP from OMIM; IAGP from ClinVar PMID:25741868
- APOB (apolipoprotein B): IAGP from ClinVar; IAGP from ClinVar PMID:10388479; IAGP from ClinVar PMID:11115503; 29 more
- APOB3'MAR: IAGP from ClinVar PMID:25741868
- APOE (apolipoprotein E): IAGP from ClinVar; IAGP from ClinVar PMID:10213549; IAGP from ClinVar PMID:11500500; 3 more
- EPHX2 (epoxide hydrolase 2): IAGP from ClinVar; IAGP from OMIM; IAGP from ClinVar PMID:10862610; 1 more
- GHR (growth hormone receptor): IAGP from OMIM; IAGP from ClinVar PMID:11502828; IAGP from ClinVar PMID:1284474; 2 more
- GK (glycerol kinase): ISO PMID:10642898
- LDLR (low density lipoprotein receptor): IAGP from ClinVar; IAGP from OMIM; IAGP from ClinVar PMID:10064736; 296 more
- LDLR-AS1 (LDLR antisense RNA 1): IAGP from ClinVar PMID:12436241; IAGP from ClinVar PMID:14616764; IAGP from ClinVar PMID:22881376; 1 more
- LDLRAP1 (low density lipoprotein receptor adaptor protein 1): IAGP from ClinVar; IAGP from ClinVar PMID:11326085; IAGP from ClinVar PMID:12464675; 6 more
- LOC129929773: IAGP from ClinVar PMID:28492532
- MEFV (MEFV innate immunity regulator, pyrin): IAGP from ClinVar PMID:10090880
- PCSK9 (proprotein convertase subtilisin/kexin type 9): IAGP from ClinVar; IAGP from ClinVar PMID:11668641; IAGP from ClinVar PMID:12730697; 34 more
- PON2 (paraoxonase 2): IAGP PMID:16776623
- PPP1R17 (protein phosphatase 1 regulatory subunit 17): susceptibility, IAGP from OMIM
- RBP4 (retinol binding protein 4): disease progression, IEP PMID:24720534
- SERPINE1 (serpin family E member 1): IEP PMID:19004443
- SMARCA4 (SWI/SNF related BAF chromatin remodeling complex subunit ATPase 4): IAGP from ClinVar PMID:1998642
- ST6GALNAC1 (ST6 N-acetylgalactosaminide alpha-2,6-sialyltransferase 1): IAGP from ClinVar PMID:25741868
- STAP1 (signal transducing adaptor family member 1): IAGP from ClinVar PMID:26036859

Genes annotated directly: IAGP from ClinVar (39):
ABCA8, AGK, AGMO, AGPAT5, ATP8A1, BPNT1, CCKBR, DGKG, DGKH, ESCO2, FFAR1, FNTA, GPD1, HACL1, INPP4B, INPP5F, LACTB, MBTPS2, MIB1, NAPEPLD, OCRL, OLR1, OXSM, PIBF1, PIK3C2G,
PIKFYVE, PIP5K1B, PLA1A, PLCB4, PLEKHA3, PLEKHA5, RCHY1, SAMD8, SLC27A2, SPTLC2, SPTY2D1, SQLE, ST6GALNAC5, UGGT1

Further genes annotated to more specific terms (1):
- LOC106560211

Identifier: DOID:13810
Synonyms: APOA2-RELATED CONDITION; familial hyperbetalipoproteinaemia; familial hypercholesteremia; familial hypercholesterolemias; FH; FHC
Parent terms: is a Hypercholesterolemia; is a Hyperlipoproteinemia Type II
Child terms with annotated genes: autosomal recessive hypercholesterolemia (5); Familial Hypercholesterolemia due to Ligand-Defective Apolipoprotein B (2); Hypercholesterolemia, Autosomal Dominant, 3 (2)
